triglyceride-rich lipoprotein particle remodeling
Homo sapiens, Harmonizome dataset GO Biological Process Annotations 2025

The acquisition, loss or modification of a protein or lipid within a triglyceride-rich lipoprotein particle, including the hydrolysis of triglyceride by lipoprotein lipase, with the subsequent loss of free fatty acid, and the transfer of cholesterol esters to a triglyceride-rich lipoprotein particle by cholesteryl ester transfer protein (CETP), with the simultaneous transfer of triglyceride from a triglyceride-rich lipoprotein particle. (Gene Ontology, GO_0034370)

Link: http://amigo.geneontology.org/amigo/term/GO:0034370
Set type: biological process
Association: gene-biological process associations from curated gene annotations
Measurement: association by literature curation

Genes (8):
- APOA2 (apolipoprotein A2)
- APOA4 (apolipoprotein A4)
- APOC2 (apolipoprotein C2)
- APOE (apolipoprotein E)
- CETP (cholesteryl ester transfer protein)
- LCAT (lecithin-cholesterol acyltransferase)
- LIPC (lipase C, hepatic type)
- LPL (lipoprotein lipase)
